Organism: Homo sapiens
Source: Harmonizome dataset GWAS Catalog SNP-Phenotype Associations
Set type: phenotype
Association: gene-phenotype associations by manual GWAS curation
Measurement: genetic association by data aggregation from genome-wide association and other genetic association studies

Genes (7):
PCSK6 LOC102723560 FBXL18 LOC101929755 LINC00673 PAMR1 VGLL4

Gene list: Relative hand skill in reading disability
Link: https://www.ebi.ac.uk/gwas/search?query=Relative hand skill in reading disability
